female meiosis chromosome segregation (GO:0016321)
Mus musculus, miEAA, GO Annotations indirect mature

microRNAs (3):
- mmu-miR-1936
- mmu-miR-5101
- mmu-miR-669b-5p
